# Attention Deficit and Disruptive Behavior Disorders

Organism: Rattus norvegicus
Source: Alliance of Genome Resources disease annotations
Evidence codes: IEA electronic annotation

Includes two similar disorders: oppositional defiant disorder and CONDUCT DISORDERS. Symptoms occurring in children with these disorders include: defiance of authority figures, angry outbursts, and other antisocial behaviors.

Associated genes (1):
- Ar (androgen receptor): implicated via orthology, IEA based on AR (Hsa)

Further genes annotated to more specific terms (65):
Acp1, Adgre1, Adgre4, Adgre5, Adgrl1, Adgrl2, Adgrl3, Adgrl4, Adra2a, App, Atxn7, Bace1, Baiap2, Bdnf, Brinp1, Caly, Cdh2, Cdk5r1, Chrnb2, Comt, Cry1, Csnk1d, Dbh, Dcdc2a, Dock3,
Drd4, Drd5, Fbxo25, Fbxo32, Foxp2, Git1, Gnb5, Grin2b, Grin3a, Grm8, Hmgcr, Htr1b, Lgals3, Mef2a, Mef2b, Mef2c, Mef2d, Mir96, Mmp9, Mthfr, Nf1, Nr3c1, Ntrk2, Per1, Ptchd1,
Slc6a2, Slc6a3, Slc6a4, Snap25, Syn1, Tacr1, Thrb, Thrsp, Tph1, Tph2, Trappc9, Ust, Vegfa, Vps4a, Vps4b

Identifier: DOID:9009161
Synonyms: Disruptive Behavior Disorder
Parent terms: is a specific developmental disorder; is a Neurodevelopmental Disorders
Child terms with annotated genes: attention deficit hyperactivity disorder (65); conduct disorder (4); Epilepsy, X-linked, with or without impaired intellectual development and dysmorphic features (1)
